Transcription factor: SP8 (Sp8 transcription factor)
Species: Homo sapiens
Database: ChEA3 tissue library, adipose
Content: genes co-expressed with the factor in samples of this tissue

Co-expressed genes (300):
RP11-100E13.3 RP11-95P9.1 ITGB3 SLC7A14 RP1-305G21.1 RP11-81B10.2 FAM216B RP11-21M7.2 UBE2D3P3 RP11-432B6.1 BRINP1 RFX8 TBCAP2 AHNAK2 HMCN1 ITPR3 GAPDHP55 ANKRD33 CTD-2375G15.1 RP11-541M12.3 RP11-648L3.1 RPL36P19 ALK ANGPTL3 COLEC12
FAM133CP HEPHL1 ETV1 FZD10 RP11-3K24.3 AC004945.1 RP11-123C21.3 CD109 MTCL1 CNGA3 ABL2 FAM8A4P ARSDP1 HSPE1P26 NTSR1 RP11-792A8.3 RHOT1P1 CSMD2 H3C7 PTGES3P5 ADAMTS14 DYNLT4 LSM1P1 TRIO SNX18P13
LTBP2 MYO1E C17orf78 SCARA3 PRRX1 RP11-420B22.2 RP11-18B3.3 AIG1P1 INA FAM204CP SDC1 RP11-797J4.1 SLC26A1 CTBP2P8 CNIH3 SPRED1 RP11-235E17.2 CTD-2194F4.2 RASSF8 ADAMTSL1 ATP8B2 SLC43A3 H4C6 RP11-5N19.3 SYNJ2
PDGFRA RP11-208G20.3 ZFHX3 CARM1LP H4C3 SPATA12 FZD1 H4C2 KRT18P63 ACVRL1 RP11-395C17.1 NPC1 PRDX2P3 GRIK1 RPLP1P13 MYO1B H1-1 RP11-506H20.2 DNMT3B RP11-17G11.1 PSD3 DPP4 PGAM1P7 PRSS48 H3C3
RP11-40B20.1 H2AC8 H1-4 SEBOX CTC-287O8.1 BNC2 RP11-44N12.4 ABHD2 PTPRN ACTBP7 DNAJC19P8 CIT RHOT1P2 RPS5P2 ZNF516 SKOR2 RPL21P23 MRAP2 TMEM92 CEP170 PRELID3BP8 HSD3B7 PLEKHG4 ZCCHC14 GTF3AP2
ALDH7A1P1 PLEC SP9 PLXNA1 RP11-1060J15.3 SLC16A8 CLDN20 SNED1 AC114812.9 SLC34A3 BARD1 RP11-241F15.9 CTD-2228K2.2 RPS20P15 SLC25A39P1 CLIP2 FRMD5 COL14A1 KCND2 RP11-381E24.4 RP11-123C21.2 SHMT1P1 RPL36AP41 C12orf71 SACS
RP11-253M7.3 H1-3 LAMA1 C10orf55 CSNK1G2P1 TUBB3 PTPRU ATG12P2 RP11-494K3.2 COX7CP1 DYNC2H1 CTSK H3C11 ACP7 H3C2 RP11-611O2.6 FER1L6 RP11-767L7.2 PRKDC SNRPGP18 RP3-340B19.5 EGFR RPEP1 PRKG2 SLC9A7
PTGIS HTR2C MYO9B H2AC16 PHB1P2 FCF1P5 SRMP2 ANKRD28 MFHAS1 MAP1A UBE2CP1 RP11-383J24.2 H1-5 RP11-293K19.1 SIPA1L3 SSX2IP CTD-2566J3.2 GPRIN1 MAP1LC3BP1 RP11-1007J8.1 HSP90AB4P RPL12P29 H3C1 IFNE GVINP2
ADAMTS6 BICC1 UTP25 SLC35E4 RP11-436M15.1 TMEM132B FAM180A SNTG1 TCF3P1 RP11-211A18.2 INSYN2A TPST2P1 RP11-525G12.1 RP4-675G8.3 H4C4 SOCS5 PSMA2P2 VCAN AHRR SLC30A10 DST CASTOR2 ATP5F1AP10 AC073052.1 CEP295NL
RP13-461N9.2 CLDN11 RP11-108A14.2 RP11-235P11.1 ELFN1 AK3P5 RP11-274J7.3 RP1-34B20.21 CTD-2062A1.2 RP11-631M21.7 APOBEC4 H2BC14 USP22 RP11-132J14.3 POLHP1 HS3ST3A1 RP11-809N8.6 INSYN2B RP11-556O9.3 RP11-269G24.8 KIAA1549L TMEM158 AC003989.4 MRPL35P1 MYOF
RP11-767N6.2 RP11-119H12.1 FERMT1 AC124312.1 RPS14P4 TRPM7 H2AC11 RP11-451F14.1 H3C8 ARMC9 BRCA2 SNX9 H2AC4 CRYM PCDHGC5 ENPP7P12 AC017078.1 NGEF GCN1 NIBAN1 H3C13 RP11-927P21.4 RP11-322D14.1 LRRTM1 TAS2R46
TVP23CP1 FAM20A H2AC15 SLC35F4 ZSCAN23 NFATC4 H2AC21 ADGRG7 TATDN2P2 RP11-420K10.1 DCBLD2 NPTX1 COL6A3 ACKR4 RUNX1 SLC35F5 H2AC17 ANKRD20A11P CABIN1 H2BC13 RP11-767L7.1 H2BC10 AXL NUTF2P5 RP4-756H11.4
